Organism: Xenopus tropicalis
Source: Alliance of Genome Resources disease annotations
Evidence codes: IEA electronic annotation

Associated genes (2):
- col4a2 (collagen, type IV, alpha 2): implicated via orthology, IEA based on COL4A2 (Hsa)
- col4a1 (collagen, type IV, alpha 1): implicated via orthology, IEA based on Col4a1 (Mmu)

Disease: porencephaly
A brain disease that is characterized by encephalomalacia and cystic brain lesions.
Identifier: DOID:0060263
Synonyms: ADT1P; congenital porencephaly; developmental porencephaly; encephaloclastic porencephaly; familial porencephalic white matter disease; Familial Porencephaly
Parent terms: is a microcephaly; is a Malformations of Cortical Development, Group III
Child terms with annotated genes: autosomal dominant brain small vessel disease 2A (1)
